absent B-1b cells
Mus musculus, Mouse Genome Informatics, Mammalian Phenotype annotations of single-gene genotypes

absence of the B-1 B cell subset not bearing the CD5 surface marker, but having other phenotypic attributes of a B-1 B cell

Identifier: MP:0008204
Parent terms: is a decreased B-1b cell number; is a absent B-1 B cells

Genes whose perturbation gives this phenotype (2):
- Blnk (B cell linker): Blnk<tm1Achn>/Blnk<tm1Achn> PMID:10583957
- Igh (immunoglobulin heavy chain complex): Igh<tm5.1Cgn>/Igh<tm5.1Cgn> PMID:14758357
